Organism: Homo sapiens
Source: Enrichr library Virus-Host PPI P-HIPSTer 2020
Set type: human proteins that interact, or are predicted to interact, with a virus or viral protein
Resource: http://phipster.org/

Genes (177):
A1BG, ADAMTSL1, ADGRA3, ADRB2, ALPK2, ALPK3, APP, ARHGEF4, ARRB2, ATM, B2M, BAG3, BRCA1, BTLA, CADM2, CD200R1, CD300E, CD300LB, CD300LD, CD300LF, CD4, CD84, CD8A, CEACAM1, CEACAM16,
CEACAM19, CEACAM21, CEACAM4, CEACAM6, CLMP, CRLF1, CRLF2, CRTAM, CSNK2A1, CTLA4, DIAPH1, DSCAM, EGFR, ELAVL1, EPHA1, EPHA4, EPHA6, EPHA7, ESAM, EVL, EZR, FASLG, FCGR1BP, FCRL1, FCRL2,
FCRLA, FGF22, FGF7, FGF8, FGFR1, FGFR4, FGFRL1, FLNA, FLNB, FLNC, FLT1, FN1, GAPDH, GRB2, HEPACAM, HMCN1, HMCN2, HSPA5, HSPG2, ICAM1, ICOS, IGF1R, IGFBP7, IGSF1, IGSF5,
IGSF8, IL18BP, IL1B, IL1R2, IL1RAP, IL1RAPL1, IL1RAPL2, IL7R, ITGA4, JAM2, JAM3, KAZALD1, KIR2DL1, KIR2DL3, KIR2DS1, KIR2DS4, KIR3DL1, KIR3DL2, KIR3DS1, KIT, LAIR2, LILRA5, LILRB1, LILRB2, LILRB4,
LILRB5, LRFN1, LSAMP, MERTK, MOG, MSN, MUSK, MXRA8, MYBPC1, MYBPC2, MYBPC3, MYBPHL, MYLK, MYOM1, NCR1, NPM1, NTM, NXPE4, OPCML, OSCAR, PALLD, PAPLN, PFAS, PGF, PLXNA3,
PRKAB1, PSG2, PSMD4, PTPRB, PTPRC, PXDN, PXDNL, RIMBP3B, ROBO3, ROR2, SIGLEC1, SIGLEC6, SIGLEC8, SIGLEC9, SIGLECL1, SIRPB2, SLAMF6, SMAD3, SPEG, SRC, SRPK2, STAT1, STAT3, SUMO2, TARM1,
TARS1, TMIGD1, TP53, TRA, TRB, TRGV3, TTN, TTR, UBC, UBD, UNC5C, USH2A, VARS1, VCAM1, VEGFA, VEGFB, VEGFD, VSIG10, VSIG4, VSTM2L, VSTM5, YWHAB, YWHAE, YWHAG, YWHAH,
YWHAQ, YWHAZ

Gene set: Horsepox virus HSPV192 (IL-beta-binding protein; Provisional)
